Relations of Homo sapiens RIN1 in curated interaction databases, through Pathway Commons

RIN1 interacts with ABL1 (BIND/IntAct/BioGRID/HPRD) [PMID 9144171, 15886098, 28514442, 33961781, 37219487]; ABL2 (BIND/IntAct/DIP/BioGRID/HPRD) [PMID 9144171, 15886098, 28514442, 33961781]; AFDN (BioGRID) [PMID 10545207]; AMZ1 (BioGRID) [PMID 33961781]; ANKS1A (IntAct/BioGRID) [PMID 28514442, 32296183, 33961781]; ANKS1B (IntAct/BioGRID) [PMID 25814554, 32296183]; B4GALT2 (BioGRID) [PMID 33961781]; CALCOCO2 (IntAct/BioGRID) [PMID 21516116, 25416956]; CAPNS2 (IntAct/BioGRID) [PMID 32296183]; CARD10 (IntAct/BioGRID) [PMID 32296183]; CCM2 (IntAct/BioGRID) [PMID 32296183, 33961781]; COMT (IntAct/BioGRID) [PMID 26496610]; CRACR2B (IntAct/BioGRID) [PMID 32296183]; CRYBB3 (BioGRID) [PMID 33961781]; DCAF12 (BioGRID) [PMID 37689310]; DCTN3 (BioGRID) [PMID 33961781]; DNAI2 (BioGRID) [PMID 33961781]; DPP8 (IntAct/BioGRID) [PMID 27173435]; EEF1AKMT3 (BioGRID) [PMID 33961781]; EGFR (IntAct/BioGRID) [PMID 12783862, 17403676]; EIF3F (IntAct/BioGRID) [PMID 32296183]; ERBB2 (IntAct/BioGRID) [PMID 16273093]; ERBB3 (IntAct/BioGRID) [PMID 16273093, 31980649]; FGFR1 (BioGRID) [PMID 12783862]; FLCN (BioGRID) [PMID 28656962].
RIN1 interacts with GNB2 (BioGRID) [PMID 37689310]; GOLGA2 (IntAct/BioGRID) [PMID 32296183]; GOLGA6L9 (IntAct/BioGRID) [PMID 32296183]; GRB7 (BioGRID) [PMID 34718347]; GSTM3 (BioGRID) [PMID 33961781]; H1-4 (IntAct/BioGRID) [PMID 31980649]; HGS (IntAct) [PMID 17403676]; HMG20A (IntAct/BioGRID) [PMID 32296183]; HRAS (IntAct/DIP/BioGRID/HPRD) [PMID 7862125, 9144171, 15031288, 15886098, 24441586, 28514442 and 3 more]; HSF2BP (IntAct/BioGRID) [PMID 32296183]; HSPB8 (BioGRID) [PMID 33961781]; HULC (BioGRID) [PMID 32572027]; INF2 (BioGRID) [PMID 33961781]; INSR (BioGRID) [PMID 12783862]; ISCA1 (IntAct/BioGRID) [PMID 28514442, 33961781]; IVNS1ABP (IntAct/BioGRID) [PMID 31980649]; KLHL12 (IntAct/BioGRID) [PMID 32296183]; KLHL29 (BioGRID) [PMID 33961781]; KLHL34 (BioGRID) [PMID 33961781]; KRAS (IntAct/BioGRID) [PMID 28514442, 33961781]; KRT34 (IntAct/BioGRID) [PMID 32296183]; KRTAP13-1 (BioGRID) [PMID 26871637]; KRTAP15-1 (IntAct/BioGRID) [PMID 32296183]; LZTS2 (IntAct/BioGRID) [PMID 25416956, 26871637, 32296183]; MDFI (IntAct/BioGRID) [PMID 32296183].
RIN1 interacts with MTDH (BioGRID) [PMID 22199357]; MYC (BioGRID) [PMID 29467282]; MYCBP (IntAct/BioGRID) [PMID 31980649]; NPAS1 (BioGRID) [PMID 33961781]; NPRL2 (BioGRID) [PMID 33961781]; NRAS (IntAct/BioGRID) [PMID 28514442, 32296183, 33961781, 34591642]; NT5C (BioGRID) [PMID 33961781]; OTUD4 (IntAct/BioGRID) [PMID 31980649]; PDGFRB (BioGRID) [PMID 12783862]; PICK1 (IntAct/BioGRID) [PMID 32296183]; PLEKHG4 (IntAct/BioGRID) [PMID 32296183]; PLEKHG7 (BioGRID) [PMID 33961781]; PPARD (BioGRID) [PMID 33961781]; PSG11 (BioGRID) [PMID 33961781]; RAB5A (IntAct/BioGRID/HPRD) [PMID 11703925, 17403676, 19723633]; RAB5B (BioGRID/HPRD) [PMID 11703925]; RALGDS (BioGRID) [PMID 10545207]; RAP2B (IntAct/BioGRID) [PMID 27173435]; RBM10 (IntAct/BioGRID) [PMID 31980649]; RFXANK (BioGRID) [PMID 33961781]; RRAS (IntAct/BioGRID) [PMID 28514442, 33961781]; RRAS2 (IntAct/BioGRID/HPRD) [PMID 11788587, 19060904, 28514442, 31515488, 33961781]; SEC23B (IntAct/BioGRID) [PMID 32296183]; SH2D3C (IntAct/BioGRID) [PMID 31980649]; SH3RF1 (BioGRID) [PMID 32296183].
RIN1 interacts with SMAD2 (IntAct/BioGRID) [PMID 18729074]; SNX17 (IntAct/BioGRID) [PMID 32296183]; SOHLH1 (BioGRID) [PMID 33961781]; SORBS3 (IntAct/BioGRID) [PMID 32296183]; SPIN1 (IntAct/BioGRID) [PMID 31980649]; SPINDOC (IntAct/BioGRID) [PMID 31980649]; SPRED1 (IntAct/BioGRID) [PMID 32296183]; STAM2 (IntAct/BioGRID) [PMID 17403676, 22976291]; TBC1D1 (IntAct/BioGRID) [PMID 32296183]; TES (BioGRID) [PMID 28378594]; TFIP11 (IntAct/BioGRID) [PMID 32296183]; TLE2 (BioGRID) [PMID 37689310]; TRAF2 (IntAct/BioGRID) [PMID 32296183]; TRAK2 (BioGRID) [PMID 33961781]; TRIM23 (IntAct/BioGRID) [PMID 32296183]; TRIM27 (IntAct/BioGRID) [PMID 32296183]; TRIM67 (BioGRID) [PMID 36215168]; TRIM7 (IntAct/BioGRID) [PMID 32296183]; TRIP10 (IntAct/BioGRID) [PMID 32296183]; TSC1 (IntAct/BioGRID) [PMID 32296183]; UBXN6 (BioGRID) [PMID 33961781]; USP32 (BioGRID) [PMID 33961781]; YPEL3 (BioGRID) [PMID 33961781]; YWHAB (HPRD) [PMID 11784866]; YWHAE (IntAct/DIP/BioGRID/HPRD) [PMID 9144171, 11784866, 28514442, 31980649, 33961781].
RIN1 interacts with YWHAG (IntAct/BioGRID) [PMID 28514442, 31980649, 33961781]; YWHAH (IntAct/BioGRID) [PMID 28514442, 31980649, 33961781]; YWHAZ (IntAct/BioGRID/HPRD) [PMID 9144171, 28514442, 33961781]; ZBED1 (IntAct/BioGRID) [PMID 32296183]; ZNRD2 (BioGRID) [PMID 33961781]; ZWINT (IntAct/BioGRID) [PMID 26496610].
RIN1 is in a complex with ABL2 (CORUM) [PMID 15886098]; EGFR (CORUM) [PMID 17403676]; HGS (CORUM) [PMID 17403676]; HRAS (CORUM) [PMID 15886098]; STAM2 (CORUM) [PMID 17403676].